Organism: Homo sapiens
Source: Human Reference Atlas ASCT+B tables
Organ: peripheral nervous system
References: Kiyokawa (2011) https://doi.org/10.1002/ar.21516; https://doi.org/10.1002/ar.21516; Uddman (1999) https://doi.org/10.1016/S0006-8993(99)01260-3; https://doi.org/10.1016/S0006-8993(99)01260-3

Protein markers (1):
- NOS1 (nitric oxide synthase 1)

Cell type: otic ganglion nNOS neuron, peripheral nervous system
Located in: otic ganglion
